Gene set: folic acid-containing compound metabolic process
Species: Homo sapiens
Database: Harmonizome dataset GO Biological Process Annotations
Description: The chemical reactions and pathways involving a folic acid-containing compound, i.e. any of a group of heterocyclic compounds based on the pteroic acid skeleton conjugated with one or more L-glutamic acid or L-glutamate units. (Gene Ontology, GO_0006760)
Link: http://amigo.geneontology.org/amigo/term/GO:0006760
Set type: biological process
Association: gene-biological process associations from curated gene annotations
Measurement: association by literature curation

Genes (24):
GCH1 MTHFD2L MTHFD1L MTRR PIPOX GART ATIC SHMT1 MTHFD1 ALDH1L2 FTCD MTHFD2 FPGS TYMS DHFR FOLR1 SLC46A1 FOLH1 ALDH1L1 DHFR2 SLC19A1 SHMT2 MTHFR SLC25A32
